Organism: Bos taurus
Source: Gene Ontology annotations
Aspect: biological process
Evidence codes: IBA biological aspect of ancestor; IEA electronic annotation

Genes annotated directly (2):
- STPG1 (sperm tail PG-rich repeat containing 1): involved in, IBA; IEA
- ATF2 (activating transcription factor 2): involved in, IEA

Further genes annotated to more specific terms (5):
BNIP3 BLOC1S2 VDAC2 RHOT1 RHOT2

GO term: positive regulation of mitochondrial membrane permeability involved in apoptotic process
Any positive regulation of mitochondrial membrane permeability that is involved in apoptotic process.
Identifier: GO:1902110
Synonyms: positive regulation of mitochondrial membrane permeability involved in apoptotic cell death; positive regulation of mitochondrial membrane permeability involved in apoptotic programmed cell death; positive regulation of mitochondrial membrane permeability involved in programmed cell death by apoptosis; positive regulation of transport across mitochondrial membrane involved in apoptotic cell death; positive regulation of transport across mitochondrial membrane involved in apoptotic process; positive regulation of transport across mitochondrial membrane involved in apoptotic programmed cell death
Parent terms: is a regulation of mitochondrial membrane permeability involved in apoptotic process; is a mitochondrial outer membrane permeabilization involved in programmed cell death
Child terms with annotated genes: mitochondrial outer membrane permeabilization (5)
